regulation of RNA metabolic process
Gallus gallus, Gene Ontology annotations

Any process that modulates the frequency, rate or extent of the chemical reactions and pathways involving RNA.

Identifier: GO:0051252
Synonyms: regulation of RNA metabolism
Parent terms: is a regulation of nucleobase-containing compound metabolic process; is a regulation of macromolecule metabolic process
Regulates: regulates RNA metabolic process
Child terms with annotated genes: regulation of mitochondrial RNA catabolic process (5); regulation of RNA stability (125); negative regulation of RNA metabolic process (761); positive regulation of RNA metabolic process (1041); regulation of rRNA catabolic process (1); regulation of mRNA metabolic process (205); regulation of tRNA metabolic process (4); regulation of rRNA processing (12); regulation of miRNA metabolic process (53); regulation of RNA biosynthetic process (1952)
Aspect: biological process
Further genes annotated only to more specific terms: 2131
Evidence codes: IEA electronic annotation

Genes annotated directly: involved in, IEA (4):
SART3, RBM23, ZBTB48, HNRNPD
